Cell type: Astrocytes
Species: Mus musculus
Database: PanglaoDB
Organ: Brain
Germ layer: Ectoderm

Canonical markers (62):
- Syne1 (spectrin repeat containing, nuclear envelope 1)
- Agt (angiotensinogen)
- Aldoc (aldolase C, fructose-bisphosphate)
- Acsbg1 (acyl-CoA synthetase bubblegum family member 1)
- Slc25a46 (solute carrier family 25, member 46)
- Lcat (lecithin cholesterol acyltransferase)
- S100a8 (S100 calcium binding protein A8 (calgranulin A))
- Hspa2 (heat shock protein family A (Hsp70) member 2)
- Ntsr2 (neurotensin receptor 2)
- Bysl (bystin-like)
- Srr (serine racemase)
- Socs3 (suppressor of cytokine signaling 3)
- Gfap (glial fibrillary acidic protein)
- Slc25a28 (solute carrier family 25, member 28)
- Synm (synemin, intermediate filament protein)
- Luzp2 (leucine zipper protein 2)
- Slit1 (slit guidance ligand 1)
- Aldh1l1 (aldehyde dehydrogenase 1 family, member L1)
- Fzd2 (frizzled class receptor 2)
- Fgfr3 (fibroblast growth factor receptor 3)
- Dio2 (deiodinase, iodothyronine, type II)
- Snph (syntaphilin)
- Tead1 (TEA domain family member 1)
- Ets1 (Ets proto-oncogene 1, transcription factor)
- Gpr37l1 (G protein-coupled receptor 37-like 1)
- Slc39a12 (solute carrier family 39 (zinc transporter), member 12)
- Pla2g7 (phospholipase A2, group VII (platelet-activating factor acetylhydrolase, plasma))
- Aqp4 (aquaporin 4)
- Il23a (interleukin 23, alpha subunit p19)
- Nfatc3 (nuclear factor of activated T cells, cytoplasmic, calcineurin dependent 3)
- Slc4a4 (solute carrier family 4 (anion exchanger), member 4)
- Slc1a3 (solute carrier family 1 (glial high affinity glutamate transporter), member 3)
- Cldn10 (claudin 10)
- Slc1a6 (solute carrier family 1 (high affinity aspartate/glutamate transporter), member 6)
- Slc1a2 (solute carrier family 1 (glial high affinity glutamate transporter), member 2)
- Slc6a11 (solute carrier family 6 (neurotransmitter transporter, GABA), member 11)
- Vim (vimentin)
- Nkain4 (Na+/K+ transporting ATPase interacting 4)
- Gja1 (gap junction protein, alpha 1)
- Gsta4 (glutathione S-transferase, alpha 4)
- Slc7a10 (solute carrier family 7 (cationic amino acid transporter, y+ system), member 10)
- Cmtm5 (CKLF-like MARVEL transmembrane domain containing 5)
- Aanat (arylalkylamine N-acetyltransferase)
- Tril (TLR4 interactor with leucine-rich repeats)
- Plxnb1 (plexin B1)
- Gjb6 (gap junction protein, beta 6)
- Lcn2 (lipocalin 2)
- Ccr7 (C-C motif chemokine receptor 7)
- Fabp7 (fatty acid binding protein 7, brain)
- Hmg20a (high mobility group 20A)
- Slc16a2 (solute carrier family 16 (monocarboxylic acid transporters), member 2)
- Cd40 (CD40 antigen)
- Sox9 (SRY (sex determining region Y)-box 9)
- S100b (S100 protein, beta polypeptide, neural)
- Htra1 (HtrA serine peptidase 1)
- Rlbp1 (retinaldehyde binding protein 1)
- Entpd2 (ectonucleoside triphosphate diphosphohydrolase 2)
- Hspb6 (heat shock protein family B (small) member 6)
- Apoe (apolipoprotein E)
- Wnt3 (WNT family member 3)
- S1pr1 (sphingosine-1-phosphate receptor 1)
- Itih3 (inter-alpha trypsin inhibitor, heavy chain 3)

Other markers (1):
- Acsl6 (acyl-CoA synthetase long-chain family member 6)
